# mitotic domain 9

Organism: Drosophila melanogaster
Source: FlyBase phenotype annotations (phenotypic class, or the anatomical structure affected)

Large, bilaterally paired mitotic domain located anterior to the cephalic fold, adjacent and ventral to mitotic domain 5. Along with mitotic domain 8, this domain is distinguished by its cells dividing along axes perpendicular to the embryonic surface.

Genes whose perturbation gives this phenotype (3):
- insc (inscuteable): insc<22> PMID:10212148
- Galphai (G protein alpha subunit i): Gαi<P8> PMID:14981094
- pins (partner of inscuteable): pins<P62> PMID:10693757; pins<P89> PMID:10693757; pins<P89> PMID:12571286; 1 more

Identifier: FBbt:00000068
Synonyms: mitotic domain delta14-9
Parent terms: is a mitotic domain; part of stage 8 embryo
